# hyperosmotic salinity response

Organism: Homo sapiens
Source: Harmonizome dataset GO Biological Process Annotations 2015
Set type: biological process

Any process that results in a change in state or activity of a cell or an organism (in terms of movement, secretion, enzyme production, gene expression, etc.) as a result of detection of, or exposure to, an increase in the concentration of salt (particularly but not exclusively sodium and chloride ions) in the environment. (Gene Ontology, GO_0042538)

Genes (8):
AQP1, AQP4, AVP, OXT, TACR3, TRPV4, XRCC5, XRCC6

Link: http://amigo.geneontology.org/amigo/term/GO:0042538
